Organism: Homo sapiens
Source: Harmonizome dataset TargetScan Predicted Conserved microRNA Targets
Set type: microRNA
Association: target gene-microRNA associations predicted using conserved miRNA seed sequences
Measurement: association by computational motif search

Genes (8):
ISL1, TNRC6A, KCNB1, ACVR2B, GGCX, STK35, CUX1, PSKH1

Gene list: hsa-miR-652
microRNA 652. microRNAs (miRNAs) are short (20-24 nt) non-coding RNAs that are involved in post-transcriptional regulation of gene expression in multicellular organisms by affecting both the stability and translation of mRNAs. miRNAs are transcribed by RNA polymerase II as part of capped and polyadenylated primary transcripts (pri-miRNAs) that can be either protein-coding or non-coding. The primary transcript is cleaved by the Drosha ribonuclease III enzyme to produce an approximately 70-nt stem-loop precursor miRNA (pre-miRNA), which is further cleaved by the cytoplasmic Dicer ribonuclease to generate the mature miRNA and antisense miRNA star (miRNA*) products. The mature miRNA is incorporated into a RNA-induced silencing complex (RISC), which recognizes target mRNAs through imperfect base pairing with the miRNA and most commonly results in translational inhibition or destabilization of the target mRNA. The RefSeq represents the predicted microRNA stem-loop. [provided by RefSeq, Sep 2009] (NCBI Entrez Gene Database, 724022)
Link: http://www.targetscan.org/cgi-bin/targetscan/vert_70/targetscan.cgi?mirg=hsa-miR-652
